# Cysteine iModulon

Organism: Vibrio natriegens ATCC 14048
Source: iModulonDB, dataset precise104
Method: independent component analysis of an RNA expression compendium
Expression variance explained: 1.24%

Member genes:
- cysK (PN96_RS09630): cysteine synthase A [Amino acid transport and metabolism]
- cysC (PN96_RS11975): adenylyl-sulfate kinase [Nucleotide transport and metabolism]
- PN96_RS11980: SLC13 family permease [Inorganic ion transport and metabolism]
- cysN (PN96_RS11985): sulfate adenylyltransferase subunit CysN [Coenzyme transport and metabolism]
- cysD (PN96_RS11990): sulfate adenylyltransferase subunit CysD [Coenzyme transport and metabolism]
- cobA (PN96_RS11995): uroporphyrinogen-III C-methyltransferase [Coenzyme transport and metabolism]
- PN96_RS15165: assimilatory sulfite reductase (NADPH) flavoprotein subunit [Inorganic ion transport and metabolism]
- cysI (PN96_RS15170): assimilatory sulfite reductase (NADPH) hemoprotein subunit [Coenzyme transport and metabolism]
- PN96_RS15175: phosphoadenylyl-sulfate reductase [Amino acid transport and metabolism]
- PN96_RS15675: DMT family transporter [Amino acid transport and metabolism]

Function: Sulfate assimilation and Cysteine biosynthesis 
Category: Amino acid
